primary autosomal recessive microcephaly 30
Rattus norvegicus, Alliance of Genome Resources disease annotations

A primary autosomal recessive microcephaly that is characterized by small head circumference, poor overall growth, and global developmental delay with variably impaired intellectual development and that has material basis in homozygous or compound heterozygous mutation in the BUB1 gene on chromosome 2q13.

Identifier: DOID:0051041
Synonyms: MCPH30
Parent terms: is a autosomal recessive primary microcephaly
Evidence codes: IEA electronic annotation

Associated genes (1):
- Bub1 (BUB1 mitotic checkpoint serine/threonine kinase): implicated via orthology, IEA based on BUB1 (Hsa)
